Organism: Mus musculus
Source: Enrichr library Allen Brain Atlas
Set type: genes expressed above or below the brain average in a brain structure
Resource: http://www.brain-map.org/

Up-regulated or higher (301):
Ndufc2, Psd3, Usp32, Arfgef1, Spire1, Naa15, Dusp7, Abcb6, Wwc1, Igsf9b, Spg7, Pip4k2c, Pik3r1, Rxfp2, Sft2d1, Sdhaf2, Asap2, Unc5a, Abcf2, Gfra2, Nipsnap2, Lpcat4, Zbtb6, Hipk1, Spock1,
Flrt1, Satb2, Psmb6, Sgtb, Kcnq5, Pdpk1, Polr3h, Nxnl2, Alg6, Zfyve21, Tbrg1, Dpp9, Pcnp, Hip1r, Frmpd4, Slc7a1, Adam10, C9ORF16, Tbr1, Kash5, Chsy3, Mbip, Clk3, Septin3, Mageb5,
Tfec, OR8H1, Magi2, Dclre1c, Creg2, Gpr176, Rabgap1l, Marchf5, Tmem33, Grm8, Dkk3, Bpnt1, Myo3a, Igsf21, Atp6v1h, Faf2, Ezh1, Cacnb4, Tbc1d30, Atp2a2, Wnt9a, Egfl7, Hs3st2, Rock2, Dennd4b,
Cdk1, D130043K22Rik, Ssbp3, Vmp1, Xkr6, Myl4, Galnt14, Zbtb7a, Fam117b, Dyrk2, Ulk3, Reg4, Ubash3a, Dnase1l2, Scg3, Ide, Zfp287, Uap1, Hivep1, Kctd20, Dlst, Sort1, Pnpla5, Rgs13, Clspn,
Atf6, Serinc2, Ptgs1, Ptp4a3, Syt12, Ephb6, Tomm34, Syt8, Tmem63c, Zfp365, Fbxl5, Ca13, FAM205A, Eif3d, Fhod3, Wipf2, Pcdha12, Trak2, Sdk2, Psme4, Sgcz, Ppp1ca, Slc7a6, Ybx2, Atrx,
Vps13a, Slc25a42, Slfn5, Ntpcr, Cenpb, Ints7, Rnf8, Zfp661, Fpr2, Bsn, Bbs5, Rnf24, Fam131b, S1pr3, Rxrg, Herc4, C7ORF62, Tmem74, Grip2, Melk, Epn2, Slc25a43, Tnpo2, Bpifa3, Camk2g,
St6gal2, Ubxn6, Ube4a, Ash1l, Phkg2, Mettl9, Rab11fip4, Pgap1, Zfp260, Myo5a, Oplah, Zpbp, Mrpl38, Slc8a1, Srpx, Leng9, Ier5, Scrn1, Hdlbp, Tmem151a, Apba2, Dusp3, Krt80, Dhdds, Nanos1,
Bmp3, Nhp2, Ube2e2, Tada3, Lactb2, Cyfip2, Rpgr, Srebf2, Hgs, Cdipt, Vps4b, Tmprss7, Dennd5b, Tpd52, Zfyve1, KIAA1462, Ndst1, Ggps1, Pa2g4, Ppid, Slitrk1, Dip2b, Ppme1, Ppfia3, Mta2,
Atp6v1d, Psmf1, Eps15, Yipf1, Arl5c, Tox, Tmem14a, Plekha2, Satb1, Ttc7, Inppl1, Rab39b, Tmed9, Afp, Ccno, Rer1, Igfbp4, N4bp3, Col12a1, Smap1, Chaf1b, Chit1, Prickle1, Cenpo, Tanc2,
Cadm2, Arhgap25, KIAA1715, Tmem64, Pfkl, Afg1l, Inf2, Ptp4a1, Gins1, Wnt10a, Vipr1, Ptpn11, Rptor, Mrpl48, Nlgn1, Alx4, Usp13, Wnk2, Mllt3, Prkcb, Gipc1, Nptx2, Chmp3, Abcd1, Ppp2r2c,
Stx2, Sox8, Vps35, Nudt4, Sele, Il17ra, Dnajc5b, Sharpin, Hnmt, Actbl2, Ptprs, Chrna2, Syf2, Mmp17, Tmeff1, Pcdhgb7, Kcnh7, Cntn6, Dstn, Usp14, Gnl1, Htr2a, Bcor, Slc1a2, Rnf114,
Tm7sf3, Or10j5, Prss35, Mphosph9, Setd7, C17ORF59, Slc36a1, Cwh43, C12ORF45, Spink1, Gbp5, Lrp1, Pak5, Grm3, Smyd5, Irgq, 4933427D14Rik, Plekha3, Tbc1d24, Actr8, Afap1l1, Lratd2, Rap1gds1, Akap6, Tsga10,
Mapk8ip1

Down-regulated or lower (300):
Abhd5, Acadsb, Accs, Ackr5, ACSM2A, Adam28, Adamts6, Adamtsl1, Adgrg4, Adi1, Aga, Agfg2, Agmat, Agpat2, Ak8, Aktip, Aldh1l2, Aldh9a1, Alx1, Amdhd2, Ankfn1, Anxa2, Apool, Aqp4, Arhgef16,
Arl11, Art4, As3mt, Astl, Atp13a4, Atp6v0a4, Atp8b3, Baiap2l1, Bbox1, Bicc1, Btla, C10ORF62, C12ORF66, C12ORF71, C14ORF37, C22ORF23, C6ORF165, C8ORF37, C8ORF59, Cachd1, Calb2, Cav1, Cbln4, Ccdc137, Ccdc83,
Ccl24, Ccl28, Ccrl2, Cdh17, Cdh22, Cdhr1, Cdhr2, Chad, Chlsn, Chpt1, Cideb, Clca1, Clcc1, Clec12a, Clic6, Cndp1, Col11a1, Col1a2, Col5a2, Col9a1, Commd8, Cp, Cradd, Crybg3, Cul7,
Cxcl10, Cyp2e1, Cyp39a1, Cyth2, Dpy19l4, Drc10, Dscam, Dsp, Dtna, Ece2, Ecel1, Edaradd, Edem1, Eef1d, Efemp2, Ehd4, Eif4enif1, Elmo3, Enox2, Epha8, Erap1, Ets1, Fbxo10, Fcgr2b, Fgd2,
Fgd5, Fgf21, Fgfr3, Foxb1, Fscn3, Fshb, Gabrg1, Gal, Galnt1, Galr1, Gbp2, Gbp6, Gfra1, Ghr, Glb1l3, Glp1r, Glra3, Gmps, Gpc6, Gpr108, Gpr141, Gprasp3, Grin2d, Gstm4, Gtf3c2,
Ngb, Higd1a, Hmgcs2, Hoxd8, Hsd17b2, Htr2c, Hus1, Ifi35, Ift46, Ikzf1, Il13ra1, Il17rb, Il7r, Ing5, Isl1, Islr, Isoc1, Itih5, Jam2, Kcne4, L2hgdh, Lama1, Lamb2, Lctl, Lgals8,
LGALS9B, Lhfpl3, Lhx5, Lims1, Lmbr1l, Lmx1b, LOC100507656, Lrig1, Ltbp1, Map2k2, Ebf3, Matn3, Mboat1, Mex3a, Mlc1, Mmel1, Mmp9, Mpp4, Mpped2, Mpzl2, Mtbp, Mylk, N4bp2, Ndp, Ndufaf2,
Nfil3, Nhs, Nlrp5, Nmur2, Notch4, Nr2e3, Nrp2, Nts, Nup43, Oaz2, Olfml1, Or4m1, Or51i2, Osgin1, Osm, Otop3, P2ry14, P2ry6, Palb2, Pard3, Parvg, Pcsk6, Pde6b, Pdpn, Peg10,
Peli2, Pigf, Phox2a, Pigv, Pla2g7, Plcb3, Plekhf2, Plxnc1, Pnma3, Pofut2, Prdm5, Prdx6, Prelp, Prkca, Prlhr, Prss37, Prss42, Pstpip1, Qprt, Rasa4, Rassf7, Rbbp8, Rc3h1, Rcl1, Rec8,
REG1A, Ret, Rfx3, Rgs1, Rnf222, Rrad, Sdc2, Sdc4, Sec31b, Sft2d2, Sh2d1b1, Shh, Slamf9, Slc12a7, Slc17a6, Slc18a2, Slc22a12, Slc27a2, Slc2a4, Slc35d2, Slc39a12, Slc41a3, Slc45a2, Slc5a3, Slc67a1,
Smoc1, Snrnp27, Snx22, Sox13, Sparc, Spint2, Spo11, Sspo, Stat3, Stk3, Sytl3, Taar5, Tacr3, Tbc1d4, Polk, Ticam1, Timm50, Tlr7, Tmco4, Tmem117, Tmem176a, Tmem181a, Tmprss12, Tmx1, Tnfrsf13c,
Tns2, Trpm3, Tspan8, Tstd1, Ttll3, Txnrd2, Ube2f, Ucp2, Ufsp1, UGT2B28, Unc13d, Vat1l, Vit, Vpreb3, Vwa1, Vwf, Wee2, Wfikkn1, Yars1, Zfhx3, Zfp521, Zfp618, Zfp750, Zkscan17, Znhit6

Set: Primary motor area, Layer 6b
